Organism: Rattus norvegicus
Source: Rat Genome Database Pathway Ontology annotations
Evidence codes: IDA direct assay

Genes annotated directly (1):
- Nppb (natriuretic peptide B): IDA PMID:7552344

Pathway: brain natriuretic peptide signaling pathway
brain natriuretic peptide signaling pathway appears to elicit cardiovascular, renal and endocrine functions similar to those elicited by the atrial natriuretic peptide.
Identifier: PW:0000472
Parent terms: is a natriuretic peptide signaling pathway
